# Cowden syndrome 5

Organism: Xenopus tropicalis
Source: Alliance of Genome Resources disease annotations
Evidence codes: IEA electronic annotation

A Cowden syndrome that has material basis in heterozygous mutation in the PIK3CA gene on chromosome 3q26.

Associated genes (1):
- pik3ca (phosphatidylinositol-4,5-bisphosphate 3-kinase catalytic subunit alpha): implicated via orthology, IEA based on PIK3CA (Hsa)

Identifier: DOID:0081001
Synonyms: Cowden disease 5; CWS5; PIK3CA CONSTITUTIONAL SYNDROME
Parent terms: is a autosomal dominant disease; is a Cowden syndrome
